# PMC3132554__F2

Organism: Homo sapiens
Source: Harmonizome dataset PFOCR Pathway Figure Associations 2024
Set type: pathway
Association: protein-pathway associations extracted from figures in published literature
Measurement: association by literature curation

Small-molecule inhibitors of the PI3K signaling network (Pathway Figure Optical Character Recognition, )

Genes (8):
- MDM2 (MDM2 proto-oncogene)
- PDK1 (pyruvate dehydrogenase kinase 1)
- TSC1 (TSC complex subunit 1)
- BAD (BCL2 associated agonist of cell death)
- PTEN (phosphatase and tensin homolog)
- CASP9 (caspase 9)
- TSC2 (TSC complex subunit 2)
- RHEB (Ras homolog, mTORC1 binding)

Study: PMC3132554
Link: https://pfocr.wikipathways.org/figures/PMC3132554__F2.html
